# vacuolar transport: abnormal

Organism: Saccharomyces cerevisiae S288C
Source: Saccharomyces Genome Database phenotype annotations

Transport of proteins into the vacuole.

Genes whose perturbation gives this phenotype (55):
- APL2 (Apl2p): null, classical genetics PMID:17003107
- APL4 (AP-1 complex subunit gamma): null, classical genetics PMID:17003107
- APL5 (Apl5p): null, classical genetics, Vtc5p is mislocalized to the vacuole lumen by the ESCRT pathway, rather than being transported to th PMID:34544285; null, classical genetics, partial mislocalization of Vtc4p to the cytoplasm, while some is transported to the vacuole membrane PMID:34544285; reduction of function, classical genetics, Vtc5p is mislocalized to the vacuole lumen, rather than being transported to the vacuole membrane as PMID:34544285
- APM1 (Apm1p): null, classical genetics PMID:17003107
- APM2 (Apm2p): null, classical genetics PMID:17003107
- APS1 (Aps1p): null, classical genetics PMID:17003107
- ARL1 (Arf family GTPase ARL1): null, classical genetics, partial defect in the transport Ape1p to the vacuole, indicative of a CVT defect during non-starvati PMID:27462928
- BRO1 (Bro1p): reduction of function, classical genetics, mislocalization of CPY-invertase fusion protein to be secreted rather than targeted to vacuole PMID:3062374
- COG3 (Golgi transport complex subunit COG3): conditional, classical genetics, elevated temperature (36°C) PMID:10588657
- DID4 (ESCRT-III subunit protein DID4): reduction of function, classical genetics, mislocalization of CPY-invertase fusion protein to be secreted rather than targeted to vacuole PMID:3062374; reduction of function, classical genetics, CPY missorted to be secreted from the cell instead of targeted to the vacuole PMID:3536126; null, classical genetics, class E phenotype; vacuolar p2 precursor processing is impaired and p2-like isoform is instead secre PMID:11029042
- DOA4 (ubiquitin-specific protease DOA4): null, classical genetics, 3-fold increase in the sequestration of Cps1p in intralumenal vesicles (ILVs) of the MVP, based on L PMID:34342352; null, classical genetics, vacuolar Cps1 is missorted, accumulating in the vacuolar membrane, rather than the vacuole lumen; su PMID:34342352
- FAB1 (1-phosphatidylinositol-3-phosphate 5-kinase): null, classical genetics, permissive temperature (23°C), maturation defect; accumulation of aberrantly processed form PMID:7663021; conditional, classical genetics, permissive temperature (30°C), missorted, accumulating in vacuolar membrane, rather than the vacuole lumen PMID:9865702; null, classical genetics, missorted, accumulating in vacuolar membrane, rather than the vacuole lumen PMID:9865702; 3 more
- MUK1 (guanine nucleotide exchange factor MUK1): overexpression, classical genetics, mild mistargeting of CPY-invertase fusion protein, resulting in increased secretion rather than vacu PMID:23612966
- MVP1 (Mvp1p): null, classical genetics, secretion of CPY PMID:7862158
- PEP1 (type I sorting receptor): reduction of function, classical genetics, mislocalization of CPY-invertase fusion protein to be secreted rather than targeted to vacuole PMID:3538017
- PEP12 (SNAP receptor PEP12): reduction of function, classical genetics, mislocalization of CPY-invertase fusion protein to be secreted rather than targeted to vacuole PMID:3062374; reduction of function, classical genetics, CPY missorted to be secreted from the cell instead of targeted to the vacuole PMID:3536126
- PEP3 (tethering complex subunit PEP3): reduction of function, classical genetics, mislocalization of CPY-invertase fusion protein to be secreted rather than targeted to vacuole PMID:3062374
- PEP5 (tethering complex subunit PEP5): reduction of function, classical genetics, mislocalization of CPY-invertase fusion protein to be secreted rather than targeted to vacuole PMID:3062374; reduction of function, classical genetics, missorting of CPY to be secreted instead of targeted to the vacuole PMID:2676511
- PEP7 (phosphatidylinositol-3-phosphate binding protein): reduction of function, classical genetics, mislocalization of CPY-invertase fusion protein to be secreted rather than targeted to vacuole PMID:3062374
- PEP8 (retromer subunit PEP8): reduction of function, classical genetics, mislocalization of CPY-invertase fusion protein to be secreted rather than targeted to vacuole PMID:3538017
- PIK1 (1-phosphatidylinositol 4-kinase): conditional, classical genetics, elevated temperature (37°C), delayed passage of golgi modified P2 form to the vacuole PMID:10587649
- SNF7 (ESCRT-III subunit protein SNF7): reduction of function, classical genetics, mislocalization of CPY-invertase fusion protein to be secreted rather than targeted to vacuole PMID:3062374
- SNF8 (ESCRT-II subunit protein SNF8): reduction of function, classical genetics, mislocalization of CPY-invertase fusion protein to be secreted rather than targeted to vacuole PMID:3062374; reduction of function, classical genetics, missorting of CPY to be secreted instead of targeted to the vacuole PMID:2676511
- SRN2 (ESCRT-I subunit protein SRN2): reduction of function, classical genetics, missorting of CPY to be secreted instead of targeted to the vacuole PMID:2676511; reduction of function, classical genetics, class E phenotype PMID:16615894
- STP22 (ubiquitin-binding ESCRT-I subunit protein STP22): reduction of function, classical genetics, mislocalization of CPY-invertase fusion protein to be secreted rather than targeted to vacuole PMID:3062374; reduction of function, classical genetics, missorting of CPY to be secreted instead of targeted to the vacuole PMID:2676511; reduction of function, classical genetics, class E phenotype PMID:16615894
- SYN8 (syntaxin): null, classical genetics, minor, but reproducible missorting defect PMID:12453154
- VAC14 (Vac14p): null, classical genetics, vacuolar Cps1 is missorted, accumulating in the vacuolar membrane, rather than the vacuole lumen; su PMID:34342352
- VAC7 (Vac7p): null, classical genetics, vacuolar Cps1 is missorted, accumulating in the vacuolar membrane, rather than the vacuole lumen; su PMID:34342352
- VAM6 (Vam6p): reduction of function, classical genetics, missorting of CPY to be secreted instead of targeted to the vacuole PMID:2676511
- VPS1 (dynamin-like GTPase VPS1): reduction of function, classical genetics, mislocalization of CPY-invertase fusion protein to be secreted rather than targeted to vacuole PMID:3062374; reduction of function, classical genetics, CPY missorted to be secreted from the cell instead of targeted to the vacuole PMID:3536126
- VPS13 (membrane morphogenesis protein VPS13): reduction of function, classical genetics, mislocalization of CPY-invertase fusion protein to be secreted rather than targeted to vacuole PMID:3538017
- VPS15 (ubiquitin-binding serine/threonine protein kinase VPS15): reduction of function, classical genetics, mislocalization of CPY-invertase fusion protein to be secreted rather than targeted to vacuole PMID:3062374; reduction of function, classical genetics, missorting of CPY to be secreted instead of targeted to the vacuole PMID:2676511
- VPS16 (tethering complex subunit VPS16): reduction of function, classical genetics, mislocalization of CPY-invertase fusion protein to be secreted rather than targeted to vacuole PMID:3062374
- VPS17 (retromer subunit VPS17): reduction of function, classical genetics, mislocalization of CPY-invertase fusion protein to be secreted rather than targeted to vacuole PMID:3538017
- VPS20 (ESCRT-III subunit protein VPS20): reduction of function, classical genetics, mislocalization of CPY-invertase fusion protein to be secreted rather than targeted to vacuole PMID:3062374; reduction of function, classical genetics, missorting of CPY to be secreted instead of targeted to the vacuole PMID:2676511
- VPS21 (Rab family GTPase VPS21): reduction of function, classical genetics, mislocalization of CPY-invertase fusion protein to be secreted rather than targeted to vacuole PMID:3062374
- VPS24 (ESCRT-III subunit protein VPS24): reduction of function, classical genetics, mislocalization of CPY-invertase fusion protein to be secreted rather than targeted to vacuole PMID:3062374
- VPS25 (ESCRT-II subunit protein VPS25): reduction of function, classical genetics, mislocalization of CPY-invertase fusion protein to be secreted rather than targeted to vacuole PMID:3062374; reduction of function, classical genetics, missorting of CPY to be secreted instead of targeted to the vacuole PMID:2676511
- VPS27 (ESCRT-0 subunit protein VPS27): reduction of function, classical genetics, mislocalization of CPY-invertase fusion protein to be secreted rather than targeted to vacuole PMID:3062374
- VPS28 (ESCRT-I subunit protein VPS28): reduction of function, classical genetics, mislocalization of CPY-invertase fusion protein to be secreted rather than targeted to vacuole PMID:3062374; reduction of function, classical genetics, missorting of CPY to be secreted instead of targeted to the vacuole PMID:2676511; reduction of function, classical genetics, class E phenotype PMID:16615894
- VPS29 (retromer subunit VPS29): null, classical genetics, most CPY is secreted rather than sorted to the vacuole PMID:9105038; reduction of function, classical genetics, mislocalization of CPY-invertase fusion protein to be secreted rather than targeted to vacuole PMID:3538017
- VPS3 (CORVET complex subunit VPS3): reduction of function, classical genetics, mislocalization of CPY-invertase fusion protein to be secreted rather than targeted to vacuole PMID:3062374; reduction of function, classical genetics, CPY missorted to be secreted from the cell instead of targeted to the vacuole PMID:3536126
- VPS30 (beclin 1): reduction of function, classical genetics, mislocalization of CPY-invertase fusion protein to be secreted rather than targeted to vacuole PMID:3062374; null, classical genetics, most CPY is secreted rather than sorted to the vacuole PMID:9105038
- VPS33 (tethering complex ATP-binding subunit VPS33): reduction of function, classical genetics, mislocalization of CPY-invertase fusion protein to be secreted rather than targeted to vacuole PMID:3062374
- VPS34 (phosphatidylinositol 3-kinase VPS34): reduction of function, classical genetics, mislocalization of CPY-invertase fusion protein to be secreted rather than targeted to vacuole PMID:3062374; reduction of function, classical genetics, CPY missorted to be secreted from the cell instead of targeted to the vacuole PMID:3536126
- VPS35 (retromer subunit VPS35): reduction of function, classical genetics, mislocalization of CPY-invertase fusion protein to be secreted rather than targeted to vacuole PMID:3538017
- VPS36 (ESCRT-II subunit protein VPS36): reduction of function, classical genetics, missorting of CPY to be secreted instead of targeted to the vacuole PMID:2676511; null, classical genetics PMID:16615893
- VPS38 (Vps38p): reduction of function, classical genetics, missorting of CPY to be secreted instead of targeted to the vacuole PMID:2676511
- VPS4 (AAA family ATPase VPS4): reduction of function, classical genetics, mislocalization of CPY-invertase fusion protein to be secreted rather than targeted to vacuole PMID:3062374; null, classical genetics, secretion of carboxypeptidase Y PMID:9155008; reduction of function, classical genetics, CPY missorted to be secreted from the cell instead of targeted to the vacuole PMID:3536126; 2 more
- VPS5 (sorting nexin 1): reduction of function, classical genetics, CPY missorted to be secreted from the cell instead of targeted to the vacuole PMID:3536126; reduction of function, classical genetics, mislocalization of CPY-invertase fusion protein to be secreted rather than targeted to vacuole PMID:3538017
- VPS8 (CORVET complex membrane-binding subunit VPS8): reduction of function, classical genetics, CPY missorted to be secreted from the cell instead of targeted to the vacuole PMID:3536126; reduction of function, classical genetics, mislocalization of CPY-invertase fusion protein to be secreted rather than targeted to vacuole PMID:3538017
- VPS9 (guanine nucleotide exchange factor VPS9): reduction of function, classical genetics, mislocalization of CPY-invertase fusion protein to be secreted rather than targeted to vacuole PMID:3062374; null, classical genetics, accumulate Golgi-modified precursor; 50% is misrouted and secreted PMID:8628304; null, classical genetics, accumulation of Golgi-modified P2 precursor; 80% is misrouted and secreted PMID:8628304; 1 more
- VTA1 (Vta1p): null, classical genetics, partial defect; some CPS accumulates in the lumen and some in the limiting membrane of the vacuole,  PMID:16505166
- YMR1 (phosphatidylinositol-3-phosphatase YMR1): overexpression, classical genetics, 15% of Golgi-modified P2 precursor form is secreted PMID:15169871
- YPT6 (Rab family GTPase YPT6): null, classical genetics, partial defect in the transport Ape1p to the vacuole, indicative of a CVT defect during non-starvati PMID:27462928; null, classical genetics, nitrogen starvation | elevated temperature (37°C), partial defect in the transport of Ape1p to the vacuole during heat stress, nitrogen starvation cond PMID:27462928
